# Inh L1-5 VIP LINC01013 - Brain

Organism: Homo sapiens
Source: Enrichr library HuBMAP ASCTplusB augmented 2022
Set type: marker genes of a cell type
Resource: https://hubmapconsortium.github.io/ccf-asct-reporter/

Genes (103):
- AGO3 (argonaute RISC catalytic component 3)
- ALG14 (ALG14 UDP-N-acetylglucosaminyltransferase subunit)
- ANO5 (anoctamin 5)
- ATRNL1 (attractin like 1)
- C9orf85 (chromosome 9 open reading frame 85)
- CAMK1G (calcium/calmodulin dependent protein kinase IG)
- CCDC90B (coiled-coil domain containing 90B)
- CDH8 (cadherin 8)
- CDIN1 (CDAN1 interacting nuclease 1)
- CEP135 (centrosomal protein 135)
- CNTN5 (contactin 5)
- CNTNAP2 (contactin associated protein 2)
- CSRNP3 (cysteine and serine rich nuclear protein 3)
- CTNNA2 (catenin alpha 2)
- CYP20A1 (cytochrome P450 family 20 subfamily A member 1)
- DACH2 (dachshund family transcription factor 2)
- DCLRE1C (DNA cross-link repair 1C)
- DDX52 (DExD-box helicase 52)
- DNAJC10 (DnaJ heat shock protein family (Hsp40) member C10)
- DOCK7 (dedicator of cytokinesis 7)
- DPP10 (dipeptidyl peptidase like 10)
- EFHC1 (EF-hand domain containing 1)
- ERCC4 (ERCC excision repair 4, endonuclease catalytic subunit)
- EYA3 (EYA transcriptional coactivator and phosphatase 3)
- FER (FER tyrosine kinase)
- GANC (glucosidase alpha, neutral C)
- GRM5 (glutamate metabotropic receptor 5)
- GTF2IRD2 (GTF2I repeat domain containing 2)
- HMGCLL1 (3-hydroxy-3-methylglutaryl-CoA lyase like 1)
- HOOK3 (hook microtubule tethering protein 3)
- HS6ST3 (heparan sulfate 6-O-sulfotransferase 3)
- INTS6 (integrator complex subunit 6)
- KDM5A (lysine demethylase 5A)
- KIN (Kin17 DNA and RNA binding protein)
- LRCH3 (leucine rich repeats and calponin homology domain containing 3)
- LRIG2 (leucine rich repeats and immunoglobulin like domains 2)
- LRRC57 (leucine rich repeat containing 57)
- LRRTM1 (leucine rich repeat transmembrane neuronal 1)
- LRRTM4 (leucine rich repeat transmembrane neuronal 4)
- MCF2 (MCF.2 cell line derived transforming sequence)
- MDM2 (MDM2 proto-oncogene)
- MDM4 (MDM4 regulator of p53)
- METTL8 (methyltransferase 8, tRNA N3-cytidine)
- MITD1 (microtubule interacting and trafficking domain containing 1)
- MPLKIP (M-phase specific PLK1 interacting protein)
- MTO1 (mitochondrial tRNA translation optimization 1)
- MTPAP (mitochondrial poly(A) polymerase)
- NCBP3 (nuclear cap binding subunit 3)
- NKAP (NFKB activating protein)
- NMNAT1 (nicotinamide nucleotide adenylyltransferase 1)
- NRG3 (neuregulin 3)
- PAK3 (p21 (RAC1) activated kinase 3)
- PCBD2 (pterin-4 alpha-carbinolamine dehydratase 2)
- PCSK2 (proprotein convertase subtilisin/kexin type 2)
- PHACTR4 (phosphatase and actin regulator 4)
- PTPN5 (protein tyrosine phosphatase non-receptor type 5)
- RAB3C (RAB3C, member RAS oncogene family)
- RAD51D (RAD51 paralog D)
- RBM28 (RNA binding motif protein 28)
- RIMBP2 (RIMS binding protein 2)
- SBF2 (SET binding factor 2)
- SCN3B (sodium voltage-gated channel beta subunit 3)
- SERTM1 (serine rich and transmembrane domain containing 1)
- SFXN2 (sideroflexin 2)
- SLC35A3 (solute carrier family 35 member A3)
- SLC35E3 (solute carrier family 35 member E3)
- SLX4IP (SLX4 interacting protein)
- SMAD2 (SMAD family member 2)
- SPPL2A (signal peptide peptidase like 2A)
- SRGAP1 (SLIT-ROBO Rho GTPase activating protein 1)
- SVOP (SV2 related protein)
- SYT16 (synaptotagmin 16)
- SYT5 (synaptotagmin 5)
- TAFA1 (TAFA chemokine like family member 1)
- TAFA2 (TAFA chemokine like family member 2)
- TCEANC2 (transcription elongation factor A N-terminal and central domain containing 2)
- TET2 (tet methylcytosine dioxygenase 2)
- THAP6 (THAP domain containing 6)
- THSD7B (thrombospondin type 1 domain containing 7B)
- TMEM196 (transmembrane protein 196)
- TOR1AIP2 (torsin 1A interacting protein 2)
- UBXN2A (UBX domain protein 2A)
- USP8 (ubiquitin specific peptidase 8)
- VTI1A (vesicle transport through interaction with t-SNAREs 1A)
- VWC2L (von Willebrand factor C domain containing 2 like)
- WDFY2 (WD repeat and FYVE domain containing 2)
- XPNPEP3 (X-prolyl aminopeptidase 3)
- ZBTB8A (zinc finger and BTB domain containing 8A)
- ZKSCAN3 (zinc finger with KRAB and SCAN domains 3)
- ZNF101 (zinc finger protein 101)
- ZNF268 (zinc finger protein 268)
- ZNF284 (zinc finger protein 284)
- ZNF333 (zinc finger protein 333)
- ZNF426 (zinc finger protein 426)
- ZNF430 (zinc finger protein 430)
- ZNF480 (zinc finger protein 480)
- ZNF557 (zinc finger protein 557)
- ZNF621 (zinc finger protein 621)
- ZNF7 (zinc finger protein 7)
- ZNF70 (zinc finger protein 70)
- ZNF765 (zinc finger protein 765)
- ZNF766 (zinc finger protein 766)
- ZNF791 (zinc finger protein 791)
